# interacting proteins of virus

Organism: Homo sapiens
Source: Enrichr library Enrichr Users Contributed Lists 2020
Set type: gene lists contributed by users
Resource: https://maayanlab.cloud/Enrichr

Genes (12):
- AK2 (adenylate kinase 2)
- CCDC66 (coiled-coil domain containing 66)
- CDK13 (cyclin dependent kinase 13)
- CENPN (centromere protein N)
- DCTN1 (dynactin subunit 1)
- KIF22 (kinesin family member 22)
- MRPL49 (mitochondrial ribosomal protein L49)
- NDUFAF4 (NADH:ubiquinone oxidoreductase complex assembly factor 4)
- NMI (N-myc and STAT interactor)
- POLR1B (RNA polymerase I subunit B)
- RPA2 (replication protein A2)
- STRBP (spermatid perinuclear RNA binding protein)
